# Arterial thrombosis

Organism: Homo sapiens
Source: Human Phenotype Ontology gene annotations

The formation of a blood clot inside an artery.

Genes with this phenotype in their diseases (33):
- UBAC2 (UBA domain containing 2): Behçet disease (ORPHA:117, occasional)
- PTPN22 (protein tyrosine phosphatase non-receptor type 22): Giant cell arteritis (ORPHA:397, occasional)
- PROS1 (protein S): Severe hereditary thrombophilia due to congenital protein S deficiency (ORPHA:743, occasional); thrombophilia due to protein S deficiency, autosomal recessive (OMIM:614514); thrombophilia due to protein S deficiency, autosomal dominant (OMIM:612336)
- TP53 (tumor protein p53): Essential thrombocythemia (ORPHA:3318, very frequent)
- IL12A-AS1 (IL12A antisense RNA 1): Behçet disease (ORPHA:117, occasional)
- IL12A (interleukin 12A): Behçet disease (ORPHA:117, occasional)
- SERPINC1 (serpin family C member 1): Hereditary thrombophilia due to congenital antithrombin deficiency (ORPHA:82, occasional)
- TLR4 (toll like receptor 4): Behçet disease (ORPHA:117, occasional)
- P4HA2 (prolyl 4-hydroxylase subunit alpha 2): Giant cell arteritis (ORPHA:397, occasional)
- ERAP1 (endoplasmic reticulum aminopeptidase 1): Behçet disease (ORPHA:117, occasional)
- TET2 (tet methylcytosine dioxygenase 2): Primary myelofibrosis (ORPHA:824, occasional); Essential thrombocythemia (ORPHA:3318, very frequent)
- IL10 (interleukin 10): Behçet disease (ORPHA:117, occasional)
- CCR1 (C-C motif chemokine receptor 1): Behçet disease (ORPHA:117, occasional)
- C4A (complement C4A (Chido/Rodgers blood group)): Behçet disease (ORPHA:117, occasional)
- CALR (calreticulin): Primary myelofibrosis (ORPHA:824, occasional); Essential thrombocythemia (ORPHA:3318, very frequent)
- CBS (cystathionine beta-synthase): Homocystinuria due to cystathionine beta-synthase deficiency (ORPHA:394, frequent)
- IFNGR1 (interferon gamma receptor 1): Behçet disease (ORPHA:117, occasional)
- SH2B3 (SH2B adaptor protein 3): Essential thrombocythemia (ORPHA:3318, very frequent)
- F2 (coagulation factor II, thrombin): Congenital factor II deficiency (ORPHA:325)
- THPO (thrombopoietin): Familial thrombocytosis (ORPHA:71493, very frequent)
- HLA-B (major histocompatibility complex, class I, B): Giant cell arteritis (ORPHA:397, occasional); Behçet disease (ORPHA:117, occasional)
- FCGR2C (Fc gamma receptor IIc (gene/pseudogene)): Immune thrombocytopenia (ORPHA:3002, frequent)
- HLA-DRB1 (major histocompatibility complex, class II, DR beta 1): Giant cell arteritis (ORPHA:397, occasional)
- IL23R (interleukin 23 receptor): Behçet disease (ORPHA:117, occasional)
- MPL (MPL proto-oncogene, thrombopoietin receptor): Familial thrombocytosis (ORPHA:71493, very frequent); Primary myelofibrosis (ORPHA:824, occasional); Essential thrombocythemia (ORPHA:3318, very frequent)
- MYH7 (myosin heavy chain 7): Ebstein malformation of the tricuspid valve (ORPHA:1880, occasional)
- STAT4 (signal transducer and activator of transcription 4): Behçet disease (ORPHA:117, occasional)
- MEFV (MEFV innate immunity regulator, pyrin): Behçet disease (ORPHA:117, occasional)
- AKT1 (AKT serine/threonine kinase 1): Proteus syndrome (ORPHA:744, occasional)
- JAK2 (Janus kinase 2): Familial thrombocytosis (ORPHA:71493, very frequent); Polycythemia vera (ORPHA:729, occasional); Primary myelofibrosis (ORPHA:824, occasional); 1 more
- FAS (Fas cell surface death receptor): Behçet disease (ORPHA:117, occasional)
- KLRC4 (killer cell lectin like receptor C4): Behçet disease (ORPHA:117, occasional)
- PIGA (phosphatidylinositol glycan anchor biosynthesis class A): Paroxysmal nocturnal hemoglobinuria (ORPHA:447, occasional)

Identifier: HP:0004420
Synonyms: Blood clot in artery
Parent terms: is a Abnormal thrombosis
